Organism: Rattus norvegicus
Source: Alliance of Genome Resources disease annotations
Evidence codes: IEA electronic annotation

Associated genes (1):
- Map3k1 (mitogen-activated protein kinase kinase kinase 1): implicated via orthology, IEA based on MAP3K1 (Hsa)

Disease: 46,XY sex reversal 6
A 46 XY sex reversal characterized by an XY karyotype, phenotypically female genitalia and failure to develop secondary sexual characteristics at puberty including menstruation that has material basis in heterozygous mutation in the MAP3K1 gene on chromosome 5q11.2.
Identifier: DOID:0111769
Synonyms: 46,XY GONADAL DYSGENESIS, PARTIAL OR COMPLETE, MAP3K1-RELATED; 46,XY sex reversal, type 6; MAP3K1-related 46,XY sex reversal, partial or complete; SRXY6
Parent terms: is a autosomal dominant disease; is a 46,XY complete gonadal dysgenesis
